# positive regulation of behavior

Organism: Sus scrofa
Source: Gene Ontology annotations
Aspect: biological process
Evidence codes: IEA electronic annotation

Any process that activates or increases the frequency, rate or extent of behavior, the internally coordinated responses (actions or inactions) of whole living organisms (individuals or groups) to internal or external stimuli.

Genes annotated directly (1):
- STRA6 (signaling receptor and transporter of retinol STRA6): involved in, IEA

Further genes annotated to more specific terms (6):
GRP, MEF2C, GHRL, CFAP20, AGRP, NLGN1

Identifier: GO:0048520
Synonyms: up regulation of behavior; up-regulation of behavior; upregulation of behavior
Parent terms: is a regulation of behavior; is a positive regulation of multicellular organismal process
Regulates: positively regulates behavior
Child terms with annotated genes: positive regulation of circadian sleep/wake cycle, wakefulness (1); positive regulation of circadian sleep/wake cycle, sleep (1); positive regulation of feeding behavior (2); positive regulation of behavioral fear response (2)
